Organism: Homo sapiens
Source: ChEA3 tissue library, adipose
Content: genes co-expressed with the factor in samples of this tissue

Co-expressed genes (300):
WIPF3 TPH1 CIMIP2A PLD5 ATP2C2 CTD-2370N5.3 FAM74A4 LTB4R ARK2C CTD-2521M24.13 RSKR BCORP1 B3GALT1 LINC00431 RBM22P2 ADD2 XKR4 RP1-34L19.1 HDAC1P2 TAT RP11-680E19.1 RPS7P1 CFAP107 RP11-542C16.2 CRB1
PPIE AC009948.7 MSX1 KCTD9P1 RP11-820K3.2 EMC3-AS1 STPG2 COL19A1 BRD7P1 CTB-60B18.10 ATP8A2 FTH1P11 AOC1 CA14 POU2F3 BIRC7 MYH7B MDGA2 RP5-928E24.4 ABC7-42418200C9.1 SLC35G3 RPL6P2 NLGN3 AP000357.4 NIFKP4
OR7E55P MKI67P1 OR7E21P KRTAP5-4 SEC63P2 SLC13A1 TBC1D3JP STK33P1 HTATSF1P1 RP11-179A10.2 GBA3 RP11-375N9.2 RP3-455H14.1 MIP RP11-349G13.3 CH507-42P11.1 ZNF285 EEF1A1P31 CCNL2P1 DNAJC19P1 KB-1980E6.2 HMGN1P30 RP11-548H18.2 OR4F6 RP11-525E9.1
PTGES3P3 RP11-451G4.2 THRAP3P1 MTRF1LP2 PRAMEF17 CBX1P2 RP11-159K7.1 UBE2V1P9 PHF5AP1 OR7E148P RP4-673D20.6 C10orf67 TP53TG3D NEUROD1 ABC13-47656900H15.1 AANAT YBX2P1 OR7E126P AC074141.3 RP3-347M6.2 RPL7P10 TAGLN2P1 FTOP1 AC008686.1 SERBP1P5
RP11-109N23.5 RP11-603J24.7 EPHX4 TUBBP2 NOL4 Z69890.1 AC002429.5 BTNL8 RBFOX3 AICDA RP11-567O18.1 LRRC19 TNRC18P3 RP11-356C4.6 RBMXP4 WBP2NL CENPUP2 RP11-694O4.1 MEIOSIN IL1RAPL1 TPT1P4 RP11-15G8.1 RPS4XP13 AC140076.1 KRT18P5
UBTFL11 NKX3-1 USP27X TNFSF15 OTUD4P1 MKRN9P SMIM18 TAS2R3 CYP51A1P2 AC005752.10 TMEM121B WI2-89927D4.1 SUGT1P1 NR6A1 PEAK3 RP11-72K17.1 UNC93B3 CTD-2017C7.3 TPI1P1 RP11-47F1.1 LIN52 NFE2L3P1 CCNB3P1 RPS13P2 DLGAP1
ENO4 AGAP14P RP11-234A1.1 RP11-423E7.1 EEF1A1P33 AC083899.1 PCDHA13 C17orf67 SLC18A1 AKNAD1 RP1-296G17.3 AC012454.4 NRBF2P5 RGS9 NUCLEOLINP1 RP11-484L7.1 CYP2G1P SULT1A1 TUBBP1 AC138517.6 ARHGAP44 PSMC1P2 LCA5L GDAP1L1 PABPC1L2A
SUCLG2P4 ZNF492 RP11-571F15.3 DAW1 HNF4A BEND2 EFNA5 RP11-101E3.5 RP1-179N16.3 ALG1L1P TATDN2P3 FGF12 TMEM239 FBXO24 METTL16 LPAR3 TNIP3 SRGAP2B RPL32P3 AP004289.2 OPRK1 GJA1P1 TRIM56 MARVELD2 SYCP3
TRIM45 GCNT3 AC023283.1 GP1BA DPP6 SHROOM1 MS4A2 SH3TC2 MTCO3P11 RPL7P21 EFR3B MIR9-1HG TTC39C HMGN2P3 KCNMB1 LRRC37A DYNLT2 VDAC1P8 PRKCZ ABCD4 CCR4 ZNF273 UBE2D4 RP11-147I3.1 AL031664.1
DDX11L9 RP11-15B24.5 FLRT1 PRKN EMP2 SLC52A1 ADRB1 MON1B CACNA1A EEF1A1P25 LGMNP1 FAM124A VRK3 CDKL1 STXBP4 PPIAL4G EMX2 MIA2 CD3G MBL1P ZNF483 RAB3C PPIL6 RNASEH2B PROSER1
ADNP RP11-44F14.1 BTBD9 FGF8 ZNF333 SCUBE1 SLC25A48 ZNF546 ALG14 FAM186B FBXO36 SAMD12 ACVR2B NOL4L STK31 FAM184B SLC60A2P1 TRIM72 MIX23 PCSK2 LANCL3 KCNJ3 RP11-38O23.4 CACNA1E TMEM105
NCAM1 CLC SLC26A4 RPL3L CYCSP35 ATP6V1C2 RSRC1 MMACHC GRIN2A WNT3 FTH1P7 MYO15A PPM1N ELAVL3 CSNK2A2 ZNF652 SP110 EXOSC10 ZNF506 CACNB2 PGBD4 PARD6B GBP1P1 LRP2BP ZNF786

Transcription factor: HOXA4 (homeobox A4)
